# regulation of centrosome cycle (GO:0046605)

Organism: Caenorhabditis elegans
Source: WormEnrichr library GO Biological Process AutoRIF Predicted zscore
Set type: genes predicted for the term from their co-expression with genes already linked to it

Genes (200):
acs-13, act-2, ani-1, apx-1, ari-1.4, athp-1, C08F8.3, C27C12.3, C27D9.1, C49F5.6, C50B6.3, C50E3.5, C50F2.2, cbd-1, cdc-25.1, cdc-48.1, cdt-2, ced-3, cey-2, cey-3, cgh-1, chin-1, chs-1, cpar-1, cpb-3,
cpg-1, crml-1, cye-1, cyk-4, cyp-31A2, D1044.6, deps-1, dgtr-1, dna-2, dnsn-1, drp-1, ect-2, egg-1, egg-2, egg-3, egg-6, elli-1, ent-5, ergo-1, F19B10.5, F23D12.2, F26F2.7, F26G1.1, F31F6.1, F31F6.2,
F31F6.3, F33E11.3, F41G3.6, F46B6.5, F54E12.2, F56C9.6, fsn-1, gfat-2, gla-3, gld-1, gld-3, gld-4, gln-5, glp-1, gon-14, gpd-1, gpd-4, gsox-1, gyg-2, H04D03.2, hat-1, hcp-1, hcp-4, him-1, hpo-40,
hrde-1, hsr-9, icp-1, ifet-1, ima-1, ima-2, inpp-4B, isw-1, K09E3.7, K11H3.4, K12D12.5, kin-4, klc-1, klp-19, let-99, lex-1, lin-36, lin-54, lotr-1, maph-1.2, marc-3, mcm-2, mcm-7, meg-1, meg-2,
meg-4, memi-1, memi-2, memi-3, mes-1, mex-1, mex-5, mip-1, mip-2, mre-11, mrp-4, msh-6, mut-7, nasp-2, nefr-1, nemp-1, nmy-2, nos-1, nos-3, npp-10, npp-14, npp-3, npp-7, npp-8, npp-9,
ntl-2.2, oma-2, oops-1, orc-1, orc-4, par-3, perm-1, pgap-1, picc-1, pig-1, plk-1, plk-3, pold-1, pole-1, pqn-59, puf-10, puf-11, puf-3, puf-5, puf-6, pup-2, R04D3.3, R05H10.3, R119.1, rcor-1,
rga-3, rme-2, rmh-1, rnp-8, rpn-1, samp-1, scc-1, sep-1, sgo-1, smc-4, smc-6, snpc-1.2, spn-4, sqv-5, srgp-1, sumv-1, sun-1, sup-17, T07C4.3, T19B4.5, T22D1.5, T24D1.3, tbc-20, tcab-1, tim-1,
top-2, trcs-2, ulp-2, unc-59, unc-71, usip-1, W04A8.6, W06B4.1, wago-1, wago-4, wdr-5.3, wee-1.3, xnd-1, Y43E12A.3, Y48G1C.8, Y53F4B.9, Y56A3A.16, Y57A10A.31, Y65A5A.2, Y77E11A.7, zif-1, ztf-20, zwl-1, zyg-11, zyg-12
